Organism: Homo sapiens
Source: Harmonizome dataset Pathway Commons Protein-Protein Interactions
Set type: interacting protein
Association: protein-protein associations from low-throughput or high-throughput protein-protein interaction data
Measurement: association by data aggregation

Genes (16):
- CEBPG (CCAAT enhancer binding protein gamma)
- BATF2 (basic leucine zipper ATF-like transcription factor 2)
- DDIT3 (DNA damage inducible transcript 3)
- JUN (Jun proto-oncogene, AP-1 transcription factor subunit)
- CEBPB (CCAAT enhancer binding protein beta)
- MAX (MYC associated transcriptional regulator X)
- MYC (MYC proto-oncogene, bHLH transcription factor)
- EPAS1 (endothelial PAS domain protein 1)
- BATF (basic leucine zipper ATF-like transcription factor)
- HLF (HLF transcription factor, PAR bZIP family member)
- EP300 (EP300 lysine acetyltransferase)
- TEF (TEF transcription factor, PAR bZIP family member)
- HNF4A (hepatocyte nuclear factor 4 alpha)
- CEBPA (CCAAT enhancer binding protein alpha)
- ATF3 (activating transcription factor 3)
- BATF3 (basic leucine zipper ATF-like transcription factor 3)

Set: DBP
D site of albumin promoter (albumin D-box) binding protein. The protein encoded by this gene is a member of the PAR bZIP transcription factor family and binds to specific sequences in the promoters of several genes, such as albumin, CYP2A4, and CYP2A5. The encoded protein can bind DNA as a homo- or heterodimer and is involved in the regulation of some circadian rhythm genes. [provided by RefSeq, Jul 2014] (NCBI Entrez Gene Database, 1628)
Link: http://www.ncbi.nlm.nih.gov/gene/1628
